acrofrontofacionasal dysostosis 1
Saccharomyces cerevisiae S288C, Alliance of Genome Resources disease annotations

An acrofrontofacionasal dysostosis that is characterized by intellectual disability, short stature, hypertelorism, broad notched nasal tip, cleft lip palate, postaxial camptobrachypolysyndactyly, fibular hypoplasia and anomalies of foot structure.

Identifier: DOID:0060226
Synonyms: acro fronto facio nasal dysostosis; acrofrontofacionasal dysostosis syndrome; AFFN dysostosis; cleft lip-palate with frontonasal dysostosis and postaxial polysyndactyly; polysyndactyly, postaxial, frontonasal dysostosis, and cleft lip-palate; Richieri-Costa-Colletto syndrome
Parent terms: is a acrofrontofacionasal dysostosis
Evidence codes: IEA electronic annotation

Associated genes (1):
- GPI10 (putative glycosylphosphatidylinositol-alpha 1,2 mannosyltransferase): implicated via orthology, IEA based on PIGB (Hsa)
